hypomyelinating leukodystrophy 17
Homo sapiens, Alliance of Genome Resources disease annotations

A hypomyelinating leukodystrophy characterized by onset in early infancy of microcephaly and lack of overall development that has material basis in homozygous mutation in the AIMP2 gene on chromosome 7p22.

Identifier: DOID:0070404
Synonyms: HLD17
Parent terms: is a autosomal recessive disease; is a hypomyelinating leukodystrophy
Evidence codes: IAGP association of genotype and phenotype

Associated genes (1):
- AIMP2 (aminoacyl tRNA synthetase complex interacting multifunctional protein 2): implicated, IAGP
